# response to leptin

Organism: Macaca mulatta
Source: Gene Ontology annotations
Aspect: biological process
Evidence codes: IBA biological aspect of ancestor; IEA electronic annotation; ISS sequence or structural similarity

Any process that results in a change in state or activity of a cell or an organism (in terms of movement, secretion, enzyme production, gene expression, etc.) as a result of a leptin stimulus. Leptin is a hormone manufactured primarily in the adipocytes of white adipose tissue, and the level of circulating leptin is directly proportional to the total amount of fat in the body. It plays a key role in regulating energy intake and energy expenditure, including appetite and metabolism].

Genes annotated directly (2):
- LEPR (leptin receptor): involved in, IEA; ISS
- NR1D1 (nuclear receptor subfamily 1 group D member 1): involved in, IBA; IEA

Genes annotated directly: involved in, IEA (4):
- CCND1 (cyclin D1)
- LRP2 (LDL receptor related protein 2)
- SIRT1 (sirtuin 1)
- STAT3 (signal transducer and activator of transcription 3)

Further genes annotated to more specific terms (8):
NR4A3 MKKS LEP UGCG BBS2 INHBB BBS4 PID1

Identifier: GO:0044321
Synonyms: response to leptin stimulus
Parent terms: is a response to hormone
Child terms with annotated genes: cellular response to leptin stimulus (11)
